microRNA set: Tmem8b
Species: Mus musculus
Database: miEAA, miRTarBase mature

microRNAs (8):
- mmu-miR-758-3p
- mmu-miR-136-5p
- mmu-miR-3473c
- mmu-miR-692
- mmu-miR-362-5p
- mmu-miR-149-5p
- mmu-miR-377-3p
- mmu-miR-342-3p
